regulation of CAMKK-AMPK signaling cascade
Gallus gallus, Gene Ontology annotations

Any process that modulates the frequency, rate or extent of CAMKK-AMPK signaling cascade.

Identifier: GO:1905289
Parent terms: is a regulation of calcium-mediated signaling
Regulates: regulates CAMKK-AMPK signaling cascade
Child terms with annotated genes: positive regulation of CAMKK-AMPK signaling cascade (1)
Aspect: biological process
Evidence codes: IBA biological aspect of ancestor; IEA electronic annotation

Genes annotated directly (2):
- HTT (huntingtin): involved in, IBA; IEA
- LRRK2 (leucine rich repeat kinase 2): involved in, IEA
